# ZBTB10

Organism: Homo sapiens
Source: Enrichr library Enrichr Submissions TF-Gene Coocurrence
Set type: genes that most often occur with a transcription factor in gene lists submitted by users
Resource: http://amp.pharm.mssm.edu/Enrichr

Genes (299):
ABCA1, ADAMTS1, AFF1, AFF4, AHNAK, AHR, AKAP12, AKT3, ALCAM, AMOTL2, ARID5B, ARL4C, ARL5B, ARRDC3, ATF3, ATP1B1, ATXN1, AURKB, AUTS2, B3GNT2, BACH1, BACH2, BCL2, BCL2L11, BCL6,
BHLHE40, BMPR2, BTG1, BTG2, CBLB, CCN1, CCN2, CCND1, CCND2, CCNG2, CCNL1, CD44, CD55, CD83, CDC42EP3, CDK6, CDKN1A, CELSR1, CHD2, CHD6, CHD7, CITED2, CLIC4, COLEC11, CPEB2,
CPEB4, CREBRF, CRIM1, CSRNP1, CTDSP2, CXCL10, CXCR4, DDIT4, DDR2, DLC1, DNAJB4, DPYSL2, DST, DUSP1, DUSP10, DUSP4, DUSP5, DUSP6, EBF1, EFNA2, EFNB2, EGLN3, EGR1, EGR2, EGR3,
ELL2, ENC1, EPHA4, EPS8, ERRFI1, ETS1, ETS2, F3, FBXO32, FEM1C, FERMT2, FGFR1, FLNB, FN1, FNDC3B, FOS, FOSB, FOSL2, FOXO1, FOXO3, FOXP1, FZD9, GADD45A, GADD45B, GADD45G,
GDF15, GEM, GRB10, HBEGF, HECA, HES1, HEY1, HHAT, HIVEP2, HNRNPU, HOOK1, HOOK2, ID2, ID3, ID4, IER3, IER5, IFRD1, IGF1R, IL6ST, INSIG1, IQGAP2, IRF1, IRF2BP2, IRS2,
ITGA6, ITM2C, IVNS1ABP, JAG1, JARID2, JMJD1C, JMY, JUN, JUNB, JUND, KDM6B, KDM7A, KLF10, KLF12, KLF2, KLF3, KLF4, KLF5, KLF6, KLF7, KLF9, KLHL24, KMT2C, LAMC1, LCOR,
LIFR, LONRF1, LPP, LRIG1, MAFB, MAFF, MAP1B, MAP3K1, MARCKS, MBNL1, MBNL2, MCL1, MED13L, MEF2C, MTSS1, MXD1, MXI1, MYC, MYLIP, MYO1B, NAMPT, NAV2, NCOA3, NDRG1, NEDD4L,
NEDD9, NFAT5, NFIA, NFIB, NFIL3, NFKBIA, NFKBIZ, NIBAN1, NR1D2, NR3C1, NR4A1, NR4A2, NR4A3, NRIP1, NRP2, NUFIP2, OSER1, OTUD1, PAG1, PDCD4, PDE4B, PDE4D, PDPK1, PELI1, PELI2,
PER1, PFKFB3, PHIP, PHLDA1, PIGU, PIK3R1, PIM1, PIM3, PITRM1, PLK2, PLPP3, PLXND1, PMAIP1, PMEPA1, PNRC1, POLR1G, PPP1R15A, PRG2, PRKCSH, PRNP, PSD3, PTCH1, PTGS2, PTP4A1, PTP4A3,
PXDN, RASGEF1B, REL, RETREG1, RGS2, RHOB, RND3, RORA, RREB1, RUNX1T1, RYBP, SAT1, SATB1, SERPINB8, SESN3, SESTD1, SGK1, SIK1, SIRT1, SKIL, SLC2A3, SLC38A2, SLC7A11, SMAD7, SMIM29,
SOCS2, SOCS3, SORL1, SOX4, SPRY1, SPRY2, SRCAP, ST3GAL1, SYNE2, TBL1XR1, TCF4, TENT5A, TET2, TFRC, TGFBR3, TGIF1, THBS1, TIMP3, TINAGL1, TIPARP, TNFAIP3, TNIK, TNS1, TNS3, TRAF3,
TRIB1, TRPS1, TSC22D1, TSC22D2, TSC22D3, TXNIP, UTRN, VCAN, VEGFA, VIM, VSIG2, WSB1, YPEL2, ZBTB16, ZBTB20, ZC3H12C, ZEB1, ZEB2, ZFHX3, ZFP36, ZFP36L1, ZFP36L2, ZNF292, ZSWIM6
